Transcription factor: JARID2 (jumonji and AT-rich interaction domain containing 2)
Organism: Homo sapiens
Source: TFLink, small- and large-scale evidence (part 2 of 3)

Targets, continued:
CYGB, USP10, ADNP, ECT2L, OLIG3, WDR31, PRKCA, HOXD10, FGF20, GMPPA, RAB11FIP4, KIAA1217, ZBTB7C, BMP1, KLHL34, ENTREP2, RAC3, GBGT1, IRX4, DLK2, TMEM68, ANKRD33B, AUH, SETD5, ARHGAP6,
DDHD1, FSCN1, PDE10A, H4C1, NMBR, NPR3, PKDCC, MTCH2, LIN7B, TMCC2, NTN1, MCF2L, DUSP2, SLC25A35, VIPR1, SLC16A13, ATRN, STBD1, SLC25A40, CA4, SIM2, TLX2, RASA2, CDH4, BSND,
ARFIP1, SIK2, SLC6A17, MARCKSL1, EFCAB14, ZNF483, GRHL3, ATXN1L, CD70, PDLIM3, MKLN1, RHBDD1, HOATZ, MNX1, BTBD9, ARPC5, TNRC6A, RDX, SFRP5, LSM14B, CYP39A1, PTPRO, ZFP36L2, TSPAN15, ACAP2,
GTF2H2C, GPR153, DNAJA4, RASGRF1, LIN7A, GPR161, PLEKHG5, ONECUT2, BIRC7, RAB9A, SEMA3B, PPIL6, TMEM50B, ZMPSTE24, SLC44A1, CCDC186, PIGH, COL8A2, KCNS2, ANKRD23, BCOR, IDI1, NANP, IRF2BP2, SHD,
RAVER2, GRM8, GPR88, EFNA3, ZBTB44, ALMS1, KCNMA1, TNS2, AFG2A, SYNCRIP, MAP4K2, CCNDBP1, CHTF18, PHF21A, GRM5, WNT9A, NCOA2, PLCB1, COL24A1, CEP120, DNAJC25-GNG10, PACS2, HLX, MINPP1, CTDSPL,
ERAP1, GABRQ, C2CD5, DNAJC5G, ADAMTSL1, SLC7A5, MAP4K5, CUL9, NCCRP1, PIGZ, SSH3, GPRIN3, DLX1, CYBRD1, NEFM, SLFN5, SOX18, RUNX1T1, PDGFD, GSDMA, ZGPAT, ROR1, TWIST1, ACSL3, HLCS,
GLT8D2, COL4A6, MTUS1, PPP1R3C, GAB3, DNAJA2, RNF213, PLCB4, AHDC1, CSPG5, GLRA1, GFPT1, DOLK, GALNT16, TRERF1, TMEM14A, SST, DRD1, WDSUB1, MAPK10, B3GAT1, ACOX1, RASL11B, CHCHD7, EXT1,
SMIM15, ZC3H11D, CENPB, MSC, TRPC7, IDH3A, ALK, CDK6, PHOSPHO1, CEP112, QRFP, CAMK2N1, NT5E, ADAM23, MSRB3, MCHR2, HBA1, KIFC3, GALNT4, MED12L, POMC, NTF3, HES4, MYL3, RPS29,
LRP2, NUSAP1, PRRG3, AEBP1, SFXN4, LPXN, SLC4A11, CRLS1, ZNF672, INTS10, ZNF891, NPHP3, NECAB1, FGF2, OSBPL8, ARAP1, NXPH1, MTARC1, FNIP1, FAM217B, TBC1D4, P2RX2, SIGLEC15, EDEM1, PARP16,
GKAP1, AIFM2, CHST12, ASAP2, UNC80, LAD1, ASIC1, ZFP30, TRAPPC10, NHLRC3, TMTC1, EIF2D, TCAP, DLG3, FAM53B, CKLF, INTS12, STK17B, FBLN7, HSPB8, ADGRB2, MAP6, FAM174B, TSLIG3B, SOX7,
HS3ST6, COMMD2, PRKCH, TSGA10, OPRK1, CNKSR3, PAFAH1B1, KCNQ2, DEGS2, SEC61A2, CTBP2, RASAL3, AMIGO2, MKRN2, RUNX2, GNPTG, GPR68, BMP4, ZNF433, GATA6, PYURF, ERICH5, NANOS3, MTX2, TSLIG3A,
ABR, DISC1, PCDHGB7, LHX6, CCNG2, SACK1F, GPT2, PLXDC1, RTKN2, C2orf68, RPP25L, SCARA3, TMIE, ADAM8, FOXP4, TNFRSF10B, LEKR1, D2HGDH, TEKT2, CBX2, TSPAN4, ADGRV1, PPFIBP2, REPIN1, RABEPK,
RPRML, FAAP20, ARHGAP45, MVB12A, STAB1, LCORL, DLK1, ANKK1, SEPTIN8, ANO10, NFE2L2, ACBD6, YBX1, SPAG5, ACTN2, SLC35C1, NUDT17, BCL6B, SRR, PRX, EIF4G3, RIOK1, ELAC1, NECAB2, RAI1,
PATL1, RAP1GAP, AFDN, HECTD1, GLIS3, DMRTA1, ASAP1, OLFM1, NOXO1, NR5A2, LGI4, BTG2, UBE2K, MIDEAS, POLR3GL, EDN3, CRACR2B, ITPRIP, TMEM198, JPH3, RWDD3, CFAP97, SP8, SYCP2, IGFBP6,
CHPF, NSL1, AFF3, CIMAP1D, LRP5L, RTN4, ARSJ, ANKRD18B, KAT6A, MAP3K15, AJUBA, S1PR1, LRRC63, TTC6, GOLM1, ASCL1, CILP2, PLAC8, ZNF485, STX2, DLD, MYEOV, ABHD15, DGKD, CDK17,
PKM, FBLN2, PAQR6, TMOD2, NICOL1, LGR4, CCDC178, EMC3, RTN2, IQCH, CASK, PIGBOS1, NR1D2, DPY19L2, IGLV3-10, TOX2, EMID1, KRIT1, XTBD1, KDR, GSX2, TPM2, TMEM82, NFE2L3, KBTBD11,
FZD9, TUT7, CR2, SHISA7, PLCB2, CUL4A, PNMT, OSBP2, PTGS2, VWCE, GMFG, EN2, PFKFB2, FRAS1, ICA1, ZNF490, STX1A, TPPP, KANK1, ID4, ERVMER34-1, PM20D2, SEPTIN6, COL11A1, NUDT4B,
DSC2, TMEM253, CITED4, PRSS36, TICAM2, LRRD1, EPS8L2, PRKACB, KCNH8, SLX4, FAM181B, FAM43A, CARNMT1, TMEM215, SLC35A4, KCNH7, QRFPR, TRIM68, DGCR6L, RAB27A, BAG3, EGFL7, AHCYL1, GDA, ZNF782,
EHD2, SEPTIN11, LIMS2, ZNF239, PCDH7, MEPCE, CTBP1, KLHL29, DOCK5, TENT5A, SOX3, AANAT, FBXW4, NTRK2, GAS7, STAP2, NSUN2, NKRF, ST3GAL6, MESP1, H2AC6, ZNF263, NXPH3, MPDZ, SOX11,
STK3, PLCD3, DIPK1C, PIK3R5, CCDC88A, TMEM256, RGS20, SRRM2, CYP1A1, NFKB1, KCNIP3, HAGH, SPESP1, CISD3, ZNF141, PRMT2IP, H6PD, SP6, VSTM2A, NHLRC1, GPC1, ATL1, CEP152, RASSF4, EPO,
ZNRF2, CSGALNACT2, KCTD1, GLB1L3, ADAMTS3, DRGX, UNC5D, RGS9, IZUMO4, CACNA2D3, CYB5D1, SUSD1, GPR137C, UHRF2, DAB2, ASL, ID1, CLCN6, RILPL1, FAM78B, TIGD7, FAM180A, RAD9A, DERA, GJD3,
IWS1, HTR1B, MAF1, DPH6, HIRA, MGLL, FOXA1, RBM24, KCTD17, NCOA1, ZBTB5, NOD2, FAM133B, CEP170B, RHBDD3, EPG5, DLG4, GLIS2, LUC7L3, IL17RB, BRS3, RHBDL3, CCDC126, H1-4, ABCC8,
CMYA5, SCD5, TMEM167B, ERN2, CELF2, DHFR, EPHX1, ERCC6, TNFSF9, CNGA1, PTGS1, MSI1, EFNA5, PPIP5K2, MIS12, FOXC1, SHOX2, GPR12, SLC16A11, SEC14L5, PITPNA, PDZD9, HAND1, KCNA3, UNCX,
CISH, MTHFR, SGK1, P4HA2, ENOX1, BSCL2, ZCCHC4, YIPF3, KDF1, PPP2R3A, KLHDC4, CADPS2, CHST15, HELZ, SLC10A4, WHRN, CABLES1, BBS10, CASP2, RSRP1, SUSD5, NKX2-5, ADD1, LSM7, ZHX1,
ITM2C, PDE4A, SIX5, CCDC102B, IGLV6-57, NRIP1, MEIOC, CADM3, SVIL, C17orf75, CNTLN, C4orf33, SSX2IP, HOXA10, EFNB1, KIRREL3, SIX4, LAMP1, DRAM1, MAPK13, IL20RA, VSIG2, KCTD15, SLIT1, PLXNC1,
CD55, EAF2, TLX3, CREG2, RUFY4, GATD1, SYPL1, KCNJ12, MFAP3L, KCND3, LRRC10B, TCF25, OPLAH, PRMT5, KISS1R, WDR74, C1QL3, CCDC177, LRRC32, NAV3, NOP16, TBR1, TP53BP1, PMAIP1, SNPH,
LAMC2, TTLL8, SLC38A3, PSMD13, METAP1D, TBC1D14, HCK, FEZ1, AHRR, EDIL3, DCLK2, RNF207, MELTF, DGKE, ANO9, PHAX, ATP8B3, JAZF1, GMIP, KMT2D, FCGRT, KCTD20, DLST, GNG10, IGDCC4,
KCNJ4, MIB1, SYK, NOTUM, GAS2L1, ALPL, DRD5, KLF11, CDH8, PTGER2, ATG4B, RTTN, DERL2, OR2F2, ABI2, SDC1, SCAF8, ITGA5, WDR91, SPATA20, PLEKHA1, FZD1, PTPRN2, ELOVL4, LAMC3,
NUP43, BACE2, MNT, RSPH14, ST6GALNAC2, AMIGO1, MRGPRF, LARP6, ALPK1, ANKRD40, PAX5, GMPR, SSTR5, STON2, PIGM, PLAAT1, IRX2-DT, ITGA6, ADRA1A, DZIP3, ABCG2, RNF126, RTN1, RNF220, TBX4,
MACROH2A2, KLHL17, UGT3A1, DCAF17, NEIL1, AFF1, ANKZF1, CPAMD8, CXCL6, MALT1, SPRED1, SLC15A1, NCKAP1, RIMKLA, IFNL4, LAMTOR2, ZNF517, MYBL1, ERGIC1, WNT4, CCDC88B, PCSK1N, RNF135, CEBPD, AAR2,
ASIC2, NFYB, PEAK3, CLSTN3, MSMB, CXCL14, CDC73, PCBD1, CD276, AUP1, CSMD2, LRRC8C, ASAP3, PLPP6, IDS, SLC66A3, POU3F2, TRAF7, STXBP5L, GNPDA2, VSIG10, PIGP, OTOA, AKR7A2, GPT,
COX4I2, AP4M1, BCAM, FAABTP, ZIC2, COMMD3-BMI1, PRCD, CDS1, UPF3B, VPS54, MFSD1, RPS3, BRD3, TRIO, SLC39A3, NUP188, GPR63, RAPGEF2, SNAPC3, TNFRSF13C, MRPL58, SAMD5, PITX3, NANS, HS3ST2,
ZNF512B, VAMP5, ASPNAT, MSANTD3, GNG12, CPEB3, ALX4, CFAP45, ACTB, PNMA1, SPAG7, PDF, IER5L, DNLZ, HOXB4, CRISPLD2, TMCO4, GNAL, KIF26A, FLNC, HCN4, DDX31, CAMKV, ZDHHC3, MFGE8,
SPTAN1, CDC42EP1, ZDBF2, ALG8, IKZF2, ULBP1, HILPDA, POU4F1, NOP14, KCNIP1, NECTIN2, CTNND2, SLC6A1, NDST2, ANTXRL, VEZF1, C9orf85, ZNF808, UTP25, NUDT8, TMEM62, ERN1, JARID2, LRRC75B, TOX,
SLK, TMEM275, PDK3, PRKG2, TFAP2A, GHR, DDX55, TRAM2, BDP1, SMPD2, ETHE1, WFS1, PIDD1, KLF13, STARD8, BMPER, HEG1, FSTL4, HDHD3, DENND1A, DCHS1, E2F2, CCT4, FBXO44, TCF4,
TRAF1, TFAP2D, IGFBPL1, ADGRL4, DIO3, CMTM7, TP53AIP1, HOMER3, EFEMP1, MYOCD, NKD1, BFSP1, RFK, TET2, MARCHF9, ADAMTS20, ARHGAP21, CLDN3, SLC27A6, LTBP2, TIMM21, CD58, CSKMT, SATB1, ERO1B,
SLC16A6, IZUMO1R, KCNK12, NLN, APOB, ARHGEF25, PTPRR, PROKR1, CBFB, FMNL2, DNAH3, CMIP, IL7, MEIS3, H2AJ, EFNB2, ZNF821, RFXANK, SOX21, CDKN1C, HSPE1-MOB4, NMNAT1, PGM1, ARHGEF40, GLDN,
TRBJ2-6, CHST3, IRF1, H2AC12, GPR75, NFKB2, CYP2J2, LRRC4, KAT6B, XKR7, MATCAP2, PRR5, RIPPLY2, ZNF33A, ZC3H6, CHPT1, BTC, GPRASP1, ATXN7, AGA, KLHL26, SLC16A2, SLC7A9, SLCO3A1, ZNF510,
SOX5, IRAK2, BEND6, POPDC3, IFRD1, AMH, ITPR3, TBC1D5, PAK3, SOWAHA, HAPSTR1, TGFA, GPR101, CORO2B, DUSP3, TRBJ2-5, MSI2, SH3KBP1, GRK3, MRPL55, TYSND1, TLE6, HPCAL1, ADAP2, PRR7,
NPR2, MYF5, TBKBP1, RBPMS, HOXC4, NPY5R, SLC35F3, KCNK17, ARHGAP10, ANKRD33, CRHR1, C16orf54, TNNC2, ZNF706, GLRX, SLC26A2, MGAT4B, TBC1D2B, CHST7, CAMK1D, SCN4A, KLF16, PPFIBP1, MAP3K4, SMIM7,
SMTNL2, C16orf46, ALDH5A1, GLCCI1, AJM1, CPT1A, TEDC1, EFR3A, PRPSAP1, PCGF3, HEXB, TMEFF2, NR4A1, KCNK9, ISLR2, ZNF511-PRAP1, RPN1, DUSP18, SNX22, PIM1, GRIN3B, CLSTN1, VAX2, TRABD2B, ALLC,
KLHL27, PROSER1, APBA2, TTC28, IFNGR2, COL14A1, ACTR8, LGALS3BP, EIF4EBP2, OXGR1, SYT12, AKR1B1, SHISAL2B, GABRB1, CDKL5, CHUK, GPR135, CPVL, SLC38A10, PAX2, FGF18, GRIN3A, DACT1, MST1R, NCDN,
TFAP2E, ITPKA, PPP1R9B, MT1H, SPSB4, PDE5A, SACK1D, TTYH3, C9orf72, C1QTNF2, CBLN1, PPFIA2, PYROXD2, CSTB, TIAM1, SERPINE2, RPL15, CDC34, SYCN, SCNN1B, CYP20A1, ITGB3, RXRG, B3GNT7, KCNK10,
SLC46A2, TEPSIN, CLUL1, CISD1, ZFHX4, CFL2, SLC27A4, KCNE5, KHSRP, VDAC2, COA1, ATMIN, PRTG, CPLX1, CAPRIN2, FAM120AOS, STK10, APBB2, GNGT2, MSL1, CLDN1, GALNT14, PRDM8, RUNX3, WNT7A,
COL9A2, PCOLCE2, CCDC172, ZNF786, CARINH, MXI1, YTHDF1, PDE6B, BIRC6, B3GNT3, LRRC23, GDAP1, POLE4, SYN2, ZNF600, JHY, NCBP2, GRK2, FAM20C, CELF5, GAREM1, PCBP4, TLR2, SCN8A, HIBCH,
UCP2, STK35, PID1, C1orf232, CDC14B, LIN54, SLC26A10P, SLC35E4, CAMK2D, TUB, ABHD14B, ABCB8, DES, CARS2, PIGN, TRPA1, HOXD4, BIK, TXNL1, PRXL2C, MYO7A, ANKRD39, GAPDH, PRSS51, TOX3,
QKI, GALNT7, FAM47E, PLA2R1, HSPA12A, EVC2, HERC1, RASSF8, TASOR, BAMBI, NPLOC4, ANLN, AGMAT, RPL6, NDUFS3, JAG1, SCUBE2, PTK2B, SLC2A4, NID1, UVRAG, TRIM45, AP5M1, ARHGEF17, KLF7,
TMEM263, PGBD1, RPL10A, FGF19, UBE3C, SFTPC, DIABLO, FASTKD4, PHACTR3, OTOP1, ANKRD31, VTN, DLGAP3, SMC5, TMEM98, MTMR9, WNT5A, AHNAK, NHSL3, YWHAH, PRR15, LIN28A, B3GALT6, FAM131B, ADHFE1,
CCDC175, BMP2K, HS3ST4, ZNF525, TIMELESS, DNAJC11, NSUN5, CYP27A1, FKTN, NMRK2, PAXX, NNT, GJD2, KMT5A, GPR137B, KLHL22, SNX7, MN1, DUSP16, BTN1A1, MINAR1, WAPL, SNRK, EFEMP2, ATP8A1,
SLC34A2, NIPAL4, KIAA1586, DMTN, DKK3, LDAH, NCOA7, CPED1, IDH1, GPRC5B, MECOM, FBLN5, DHDH, RBM47, CXCL16, STX6, NRIP2, KCTD9, EPC1, TCAF1, DUSP4, TMEM272, BACE1, PCDH10, SEPTIN7,
PFKFB3, RHOC, FOXE1, CLYBL, BRCC3, TSPAN18, DEK, TMEM255A, SMG6, FAT4, UPF1, HTRA3, TIRAP, CUEDC2, NOC2L, RASA3, SDC3, WDR20, WRNIP1, VEGFC, GIMAP8, CPZ, PIK3C2B, ASB8, NKX2-1,
ALDH4A1, SSH1, FGF16, PRR25, ATF4, PLCG1, TP53I11, GAS1, ESRP1, ZNF236, ME2, CDH22, ACKR2, MSLN, SLC5A1, MAPKAPK3, TRIB1, KATNAL2, PFN3, TLE4, STK32C, POLR2H, TNFRSF21, ARAP2, KANK3,
FNDC8, NRP2, GHSR, EPPK1, CNRIP1, SLC66A1, LFNG, HMCN1, NR2F1, MAFB, SCRT2, MBNL1, CALHM1, DUOXA1, COL13A1, PPA2, RASL10A, HIP1, IGFBP1, KNSTRN, L3MBTL1, ALG1, BNIP1, PAM, ADRA1B,
CUL5, EPN3, CTXN2, ARL16, BPTF, FIGNL2, MYO18A, KIAA1210, RHPN2, EPS8, USP20, FBXO6, PGPEP1L, HOXC10, CDC20B, ZNF503, IGLV4-69, TRADD, RFX7, PRNP, VWA2, RGMB, ORAI2, NCAM2, IRF9,
RSAD2, FKBP10, ITGA7, MRAP2, RAD51C, RANBP9, GRK5, FANCI, AP3S1, RNLS, PXDN, TSPO, BARD1, SLC41A1, LHX1, PTCH2, SERTM1, NPIPB2, MFSD11, PRKCB, DDX1, FOXJ1, FLI1, DCUN1D2, TTC21B,
CYB5A, STC2, UST, SLC4A3, GLUD2, MLXIPL, YIPF5, CPD, SELENON, PDE1B, NBEA, PRELID3A, PDE3B, B4GAT1, GIMAP5, IL6, SURF4, SKAP1, LARS2, MARCHF4, NAXD, TPGS1, PLEC, FAM171B, FUT4,
NRF1, MUC1, KRTDAP, CEP170, DMAP1, CABP2, TUT1, PIK3CD, ZFAND3, PLEKHN1, YTHDC2, CFAP52, FBXL5, GRIP1, SUSD4, MAPT, KL, LAMC1, LIMK2, CFAP68, ADAM33, PLEKHG4B, COXFA4L2, DLEU7, CNNM4,
CPE, ASS1, LRRK1, MAPK8IP2, ZNF341, DORIP1, LRP1B, TXN2, BTBD6, TPST1, UQCC5, ME1, ALKAL2, SCNN1G, ZNRD2, GTF3C4, TRIM52, RETREG1, OTULIN, POM121L2, CDC42EP4, NUP133, WDR90, ARHGEF10L, LRIG3,
DCLRE1B, GTF3C6, CALHM6, FOXP2, NR4A2, CTXND1, CUL2, SORT1, SPRED2, PCSK9, QTMAN, RCAN3, LRRK2, GALNT10, GFOD1, H2BC17, ITGB3BP, MYOZ3, SYPL2, TMEM229B, LAMP3, BARX2, ANKRD52, BICRA, FGF3,
KSR2, BOLA3, BTBD1, ZNF382, SAMD3, SCARA5, TXNDC11, NADK2, PRSS50, AP5B1, ATG4D, TF, ABCC4, TRAPPC3, CCN3, MPG, HJV, ORMDL1, TMEM176B, TP53BP2, CLCN5, SIK3, GABBR2, FRMPD1, MRPL11,
DOCK6, TP73, CYTH1, MYL12A, TACR1, MB21D2, CDKN2C, PHF21B, HEXD, PIGL, FOXO1, ZNF555, RBP7, CHL1, PGBD3, SNX32, ZNF609, RBFOX1, TADA2B, ZNF792, VSTM2B, HECTD3, A1BG, LRATD2, ECE1,
MACF1, NBPF9, THBS1, DUOX1, PHYHIPL, TRIM67, DUSP1, GPATCH3, RNASE4, C1QTNF4, CACNA1H, RARA, ARID5A, MED17, TCL1B, GREB1, MTDH, NACC2, SPATA33, AREG, DTNBP1, RIBC2, TRPV4, CCNJ, TCIRG1,
NENF, DRAXIN, UNC5C, CTU2, SURF1, RND3, SYCP2L, CLASP1, DENND6B, SLC39A14, TMEFF1, GPN3, MARCHF5, SNX13, ADAMTS19, ANKRD28, ZSCAN9, DYNC2I2, AGAP3, HOXC12, RNF111, RAB5A, NALCN, IGSF21, TCEA2,
PHKA1, CTHRC1, CBLN2, VLDLR, ZNF827, PSKH2, H1-0, GNPDA1, HOXD13, SLC9A2, RAB32, ABLIM3, GGN, ZNF174, MTCL3, LRRC8E, RICTOR, ZBTB34, LGALS1, NUDCD3, EBF1, PCP4L1, PRAC1, FOXO4, GFRA3,
TM6SF1, NFIL3, CXXC5, VWDE, ANKLE2, SUCLG2, ZC3H18, IFITM10, DPY19L4, YARS1, KCNJ11, SARNP, SEMA3D, PLCL1, AP4E1, MADCAM1, TJP1, ARHGEF39, PAFAH2, ASRGL1, UBXN2A, SSTR4, DENND4C, HNRNPK, PATZ1,
POP1, NRBP2, TSPAN7, PFN1, PPP1R14B, IRX5, FAM110B, SCGN, RAB9B, TET3, MAZ, MTFR1L, SVOP, TMEM266, LIPT2, HMCES, MAK16, LOXHD1, CAMTA2, CHMP1A, DDN, SACK1E, ULK3, PIANP, AGPAT2,
DGKH, ETS2, GABRB2, MERTK, SLC33A2, TLL2, SFXN2, LNX2, RIMBP2, CD8B, GAB1, MTFMT, DYDC1, STRIP2, PRSS56, RAB6C, TRAPPC4, FXYD6, CNTROB, SLC39A6, USP13, ZDHHC5, ARB2A, DTX3L, GALNTL6,
ESRP2, CEP15, C1QL1, SERGEF, CRIP3, KLF14, FBN1, DEAF1, SHH, BRPF3, PALM3, CCDC6, SPIN4, TRAF3, PRICKLE3, ZDHHC22, TAF8, PCYT2, TRANK1, REL, SYT17, SLC19A2, DUSP5, FBXO48, TNFRSF6B,
EHBP1, PPP3CA, THSD1, EXOSC3, CENPF, RPP40, EYA2, PPP1R16B, COTL1, ARHGEF4, RHOG, ARK2C, DDIT4L, THBD, DEF6, CES2, SIDT2, SV2B, SOD2, GLP1R, GPR156, CAPN2, NEURL1, PADI2, HACD4,
CASZ1, SPHK1, CDHR1, SCAMP5, GPC5, PITPNC1, RAI2, FRAT1, TBCD, HOXD12, GALNT1, AS3MT, TJP3, IL27RA, THSD8, PEX5L, TMEM254, SHC3, HGSNAT, GADL1, BLACE, SVOPL, FAM13A, CKLF-CMTM1, NPHS1,
LOC101059915, LAYN, FBXO34, MCC, TMEM181, E2F7, SAP130, NAA30, FGFR4, GRPEL1, MAP4K3, NRK, GMEB2, AR, MIPOL1, ZNF593, MBOAT2, TIPARP, NOTCH1, DTNA, LHX8, ADAMTS9, AUNIP, PRR16, KREMEN1,
ZDHHC24, TTI2, AIPL1, CCDC68, MYL11, PEDS1, SMIM33, TMEM97, NEFL, NR3C1, ZNF589, XKR5, SLC35D4, CEP57L1, KLHL5, PAG1, PCDH1, PLA2G4D, TTK, TAC1, BNIP3L, STMP1, ZNF367, TRAPPC6B, RPH3AL,
GUCY1A2, THAP12, PTGDR, CELSR1, KLF10, GAL3ST1, SH3GL2, DNM3, CSTPP1, PRKAR1A, CEP19, SGK3, RHCE, SHROOM1, CTNS, PROM1, TTC9, EP400P1, SSC4D, UBE2Q1, DENR, FGF17, RBM43, MYLK, UTP15,
ZNF428, NDUFA13, ABRACL, SULF2, GEMIN6, B3GLCT, IFI35, TMEM163, NSUN6, NUDT18, DDHD2, ECPAS, RBBP6, SYTL4, AGPAT3, RRBP1, ELOA, SLC66A2, MCF2, USP29, ITGA9, PDE9A, GPX2, ADAP1, PFKL,
CPNE9, NMT2, STXBP5, ARHGAP42, KLHDC7B, PIP4K2C, CHGB, TCERG1L, VPS28, EHBP1L1, MDS2, MAIP1, TCP1, STARD13, ESAM, RBM38, ATP2B2, PDZRN3, TNPO1, TSLIG3C, TMEM54, GRIFIN, SLFN13, TCEAL2, LRRC1,
SNX33, DSTYK, TES, ATOX1, RPL26, NFAM1, SKOR2, CLCF1, CDH6, ZC3H10, MMACHC, TEX13B, ABCG4, EIF2A, VPS4A, CHI3L1, DENND4B, A3GALT2, CLUH, GALNT18, TBC1D22A, OTOP2, ZFHX3, TNFSF12, GPR4,
REV1, TRMT13, DLL3, VPS13B, PDZD4, PKN1, FGF9, MCIDAS, ANPEP, PTX3, KRT7, TRIM14, CYP27C1, ADGRD2, STARD5, GPRC5A, INPPL1, TTLL7, CTR9, INKA2, TMEM214, IMPDH2, GXYLT2, ARRDC1, ATP6V1C2,
FEZF1, SCRT1, ZC2HC1C, GRAMD1B, TIPIN, HMX2, RYR3, PDIA6, HPCA, CELF3, RASSF1, SMIM24, BICDL2, ANKRD35, KCP, EFNB3, ANO6, RAP1GAP2, NLGN1, ARL4D, DCLRE1A, CEMIP, PLXDC2, SORCS2, ELL3,
ST6GALNAC5, TARBP2, FOXK2, GPC2, CTNNB1, ADRB1, ICA1L, E2F6, NEFH, KCNQ3, MAB21L1, ASTN2, TMEM92, NR2F2, COL15A1, ACBD4, KLRG2, RBFA, P2RX5, SLC66A1LP, PUM2, MKNK1, THSD7A, TCEA3, CLIP1,
BCORL1, NLGN3, ITGB8, MPHOSPH6, MIA3, TSTD1, DPYSL2, ANP32B, DOC2B, FXYD7, VSX2, RPS4X, NTNG1, SPACA1, DYRK2, RUBCNL, ARRDC2, CNKSR2, SCARF2, SDCBP2, TENT4A, TDRD7, DLX5, SIM1, ATXN7L1,
ABTB1, MEX3D, MGAT2, MTIF2, PEX11G, LARGE2, ZNF562, SVEP1, TSPAN10, PTPRM, ZBTB7B, TRPT1, PLD6, REEP4, MTERF4, PRR29, WNK2, ISM2, MT1A, PYCR3, ANKRD29, NHEJ1, RFX6, NOD1, APOE,
C2orf15, GALNT3, TGFBRAP1, BBOF1, GJA3, COBL, XPNPEP2, COQ8B, GDPD5, SNX21, UTS2R, SLIT3, METTL8, PCDHAC1, NR1H3, EEF1A2, PTH2, ABCC9, RAD21L1, PSMA7, PRKCZ, SYTL2, TGFB3, COL4A5, RBPJL,
CDH13, CFAP96, CSF1, NFIA, FAM221B, SLC24A1, ATCAY, ZBTB24, MSANTD2, OSBPL11, INSRR, HLA-F, CD2AP, NFKBID, MXRA5, FAM78A, C9orf78, ERF, CAVIN1, CCSAP, MBD3L1, OBI1, L1CAM, AFG2B, OSBPL6,
HRH3, MAP7D1, C1orf21, IFT81, RNF19B, HOMEZ, STAM2, RNF149, TP53INP1, CXCL1, PGGT1B, SRI, BCL2, RIPOR3, MYO5C, HSPE1, ZFYVE9, LEFTY1, CNTNAP1, MAP7, PLEKHH2, THPO, CCDC183, ZSCAN22, C22orf46P,
C4orf36, CDCP1, ASTN1, COL4A1, LARP1, GLYATL1, OTX2, NUP153, WEE1, ADAMTS1, BPNT2, MAF, SLC37A2, MCRIP2, ZDHHC14, MYOF, DALRD3, IRF2, RWDD1, TMBIM6, ASXL3, HMX1, GPM6B, FMC1, RAMP3,
CIAO1, UBE2A, TMEM208, FOXD4, DIAPH2, NGEF, TNIK, ETNK2, TSPAN14, SEMA6A, GLI3, TRIM33, CRIP2, TMEM178B, NRXN1, INPP1, ABHD11, TMEM14C, TMEM9, RGS8, DIRAS3, DKK1, AXIN2, CD99, RFC1,
RPL7A, ATP8B1, CFAP92, CBX7, CCDC127, TWSG1, DHRS13, ARPIN, BAZ2A, KLHL35, TMEM243, POLR3K, FAM120B, TCOF1, SUMO3, JAG2, SLC16A10, ELF2, DENND11, DGKK, IGF1R, DDI2, WIPF1, CENPA, ARID2,
SHB, HAS1, TST, PMP22, CGB7, TMTC4, APP, RILPL2, HABP4, CDK4, DCP1A, FDXR, MALL, MOV10L1, ASPH, KCNK1, SESN1, COG1, NFIC, MPP1, TTC13, HEATR5A, TCHP, SPRYD3, IKBIP,
BCAP31, FCHSD2, YJEFN3, GGH, NDST3, SKIL, HPS3, MTIF3, LRP3, ELAVL3, LRRC58, DNAI2, HSPG2, MYO10, TRIM29, SLC35D2, DHRS3, MMP16, CCDC69, MTFP1, ABCF3, ZNF396, ITGB4, TFAP4, C21orf58,
N4BP3, AATF, GNG8, ENDOV, GIPC3, PAPLN, TBC1D1, DPYS, UBE2E2, DNAJC27, USP7, HOXB5, CACNA1G, TEDC2, PLXND1, ATOH8, SCN9A, EIF4G2, DOK7, SNRPE, FAM111B, ING1, MAPKBP1, ST8SIA5, SLC30A8,
TBX18, INSM1, KIF26B, E2F5, FZD8, MARCHF6, BNC1, IL17RD, RASGEF1C, HACD1, MAX, PPP4R1, RYK, GLIS1, PHOX2A, RIPK1, KPNA2, CDKN2B, ADPRS, BRD10, TAF5L, OSR2, WASHC1, ZSCAN16, LIG4,
GUCY1B1, ZNF287, CNNM3, SYT9, GNG11, DDX25, UBE2D4, NFATC3, GLRB, CACUL1, RIPK4, CDCA2, DNPH1, DNAJC25, MTHFS, MOGAT1, SP9, PYGM, ZNF569, C12orf56, GABRA2, TERT, TFAP2B, DLL4, MSL3,
WDR18, SOX17, LRTM2, PDIA4, SLC24A3, RAPH1, HOXA5, WDR86, NXNL2, GEM, POLR1D, SNTG2, C3orf70, MXD4, SEC22B, ME3, ALOX5, LCMT1, GCA, ZBTB14, FBH1, ZFTRAF1, ZNF322, C11orf97, MED15,
DMRT1, TSPAN9, ADAMTS18, EMC6, FAS, MT1M, ITGB7, MTA3, CTH, OTX1, POFUT1, DMPK, DNAJB13, ADCY8, LHX2, GUSB, CXXC4, PLA2G4B, RASSF2, CDK16, LMBR1, RYR2, YAP1, TMEM132E, IQGAP2,
CHRDL2, PIP4P2, GOLGA7B, GTF2H5, TRNP1, RORB, RRP15, FREM2, BHLHE23, HDAC11, TMEM196, ERMARD, PRDX2, PLD1, VPS36, ABAT, STKLD1, MAFG, PPARG, ECHS1, CDA, TTC3, CDK5R1, POGK, HMGB3,
NCAPD3, TNFAIP3, GSG1L, NPPA, ELAVL1, KAZN, GNG4, HDAC10, VGLL4, ESRRB, CCDC194, TSGA10IP, CYP4V2, ABCA3, PTH2R, TERB1, SORCS1, SLC5A7, ZDHHC23, DBNDD2, ZHX2, SPO11, ELOVL5, DNMT3B, CLU,
TAFA3, CNNM2, PDGFRB, IDNK, UROD, IRX6, ARFGEF1, CCDC171, TRIM62, NAV1, ZNF83, GPR35, BTNL9, IGFBP3, HSPBP1, PTPRZ1, MARCHF3, PGR, TMEM210, ADISSP, NKX1-1, LRP2BP, MOXD1, FBXL19, ALYREF,
IGFBP5, GPR162, COCH, SHISA8, KCNJ5-AS1, NIPA1, MYZAP, MPPED1, PYCARD, CYP2A7, MEX3C, TMEM44, ASH1L, DHRS7C, GUCY1A1, NCEH1, MYCBP2, EXD1, NKX6-3, VGLL1, ZAR1, LRR1, HDAC4, S100A2, RHOV,
CBX4, MYRIP, ZNF321P, MAPK11, MTCP1, FOXD2, TRIM47, NINJ1, ZBED4, BMP2, ARHGDIA, IRS1, OCA2, KCNJ5, RAB31, EIF1AD, PLEKHD1, WBP4, FGFR3, VANGL2, RTBDN, SHCBP1L, EEF1G, HAPLN4, MON1B,
RALGPS1, PTPA, EBI3, TAPBPL, PLAGL1, ADGRA3, IFT43, ACER2, ATP2A2, C18orf32, FCHO2, CACNG3, DIPK1A, IFTAP, QSER1, PTPRE, VPS13A, GPN2, CGAS, LRCH3, CA7, HP1BP3, ANKRD6, RASA1, SOX1,
MED31, PRPF39, PIEZO2, ARL10, NABP1, DNAJA1, ONECUT3, TMEM170B, RPS19BP1, TMED4, CFAP184, CALB2, ZBP1, ETV7, ASF1B, CNIH3, CITED2, USP27X, RCC2, FZD7, EXOSC6, RASGRP2, PRAC2, ACY3, CENPS,
ELP2, GPR83, NYNRIN, ZKSCAN3, DYM, SOX14, GRM2, INTS15, LRRC75A, CPSF3, TDRD1, SLC2A11, SLC45A3, PAX8, ENOPH1, WWC2, INTS2, RITA1, AMIGO3, SAE1, NF1, TRAM1L1, TAGLN3, TMEM115, FIBP,
NPBWR1, PWWP3A, TRIM58, PCID2, CTSC, ZNF395, NSG2, CD44, WDFY3, FOXO6, HS1BP3, SLC6A19, SLX4IP, TBX20, ATPAF2, RBIS, FLNA, IL4R, HDAC9, DPY19L3, CBARP, HS3ST5, ABHD14A, STMND1, NPL,
XYLT1, TRAF5, ASB6, SYMPK, EPHA10, ADGRA1, BMPR1B, SMAP2, CHST14, ZNF34, ZRANB3, VASH1, ADORA2A, VPS37B, RAB12, ADD3, ASIC3, TMEM43, NKD2, PRDM10, TIFA, PCDHGB1, CSF2RB, SLC35G1, RBBP7,
PARP9, GPRASP2, PTPN5, RPL36AL, NDUFAF6, FXYD5, PPP1R26, NHSL1, NEDD4, NUF2, RMC1, PLEKHA3, CAPN14, SLC25A4, PTPRG, ZNF76, SSTR3, BRI3, TEX48, RGS11, PLEKHM3, ACHE, PCCA, CYP26C1, C12orf42,
C5orf63, KIAA0825, HAAO, GATA1, GPAT3, ACACB, SLC22A11, ARPC5L, CHN1, SLC51A, ZXDC, VIPR2, STK26, TMEM51, RASL12, C19orf12, HOOK2, ZNF488, PLK2, SPON2, PSD, GRK4, HADH, HMGB1, CABYR,
CYSRT1, SCAPER, CEBPG, REPS1, CACNA1C, ADAMTS16, MEDAG, MGMT, PITPNM1, PTEN, CABLES2, HOXA4, PIAS3, TBX1, ESR2, NT5DC3, GLS2, RASGEF1A, NEK3, HOXD8, COA5, EZR, SPIN1, SLC4A10, SYT2
